Organism: Gallus gallus
Source: Gene Ontology annotations
Aspect: biological process
Evidence codes: IEA electronic annotation

Genes annotated directly (3):
- JAK3 (Janus kinase 3): involved in, IEA
- LOXL3 (lysyl oxidase like 3): involved in, IEA
- TBX21 (T-box transcription factor 21): involved in, IEA

GO term: negative regulation of T-helper 17 cell lineage commitment
Any process that stops, prevents or reduces the frequency, rate or extent of T-helper 17 cell lineage commitment.
Identifier: GO:2000329
Synonyms: negative regulation of T-helper 17 cell fate commitment; negative regulation of Th17 cell lineage commitment; negative regulation of Th17 fate commitment
Parent terms: is a negative regulation of cell fate commitment; is a negative regulation of T-helper 17 cell differentiation; is a regulation of T-helper 17 cell lineage commitment
Regulates: negatively regulates T-helper 17 cell lineage commitment
